# sensitive to L-azetidine-2-carboxylic acid

Organism: Schizosaccharomyces pombe
Source: PomBase single-locus phenotype annotations

A phenotype observed in the vegetative growth phase of the life cycle in which cells show increased sensitivity to L-azetidine-2-carboxylic acid. Cells stop growing (and may die) at a concentration of L-azetidine-2-carboxylic acid that allows wild type cells to grow.

Genes whose perturbation gives this phenotype (3):
- aca1 (L-azetidine-2-carboxylic acid acetyltransferase Aca1): aca1delta (deletion, cell growth assay) PMID:12761200; aca1delta (deletion, cell growth assay) PMID:15300681
- end4 (clathrin adaptor End4): end4delta (deletion, cell growth assay) PMID:15300681
- ypt7 (GTPase Ypt7): ypt7delta (deletion, cell growth assay) PMID:15300681

Identifier: FYPO:0003494
Synonyms: hypersensitive to L-azetidine-2-carboxylic acid; sensitive to (S)-azetidine-2-carboxylic acid; sensitive to L-azetidine-2-carboxylic acid during vegetative growth
Parent terms: is a increased sensitivity to chemical during vegetative growth
